Organism: Mus musculus
Source: Mouse Genome Informatics, Mammalian Phenotype annotations of single-gene genotypes

Genes whose perturbation gives this phenotype (2):
- Flvcr2 (feline leukemia virus subgroup C cellular receptor 2): Flvcr2<tm1.2Tda>/Flvcr2<tm1.2Tda> PMID:32369453
- Kank4 (KN motif and ankyrin repeat domains 4): Kank4<em1Jhhu>/Kank4<em1Jhhu> PMID:35477278

Phenotype: decreased endothelial cell proliferation
reduction in the expansion rate of a endothelial cell population by cell division
Identifier: MP:0012201
Parent terms: is a decreased cell proliferation; is a abnormal endothelial cell proliferation
